Organism: Homo sapiens
Source: MSigDB 2026.2.Hs, Human Phenotype Ontology

Members (80):
DYNC2LI1, TOPORS, GLI1, FEM1B, IKZF2, TELO2, FREM1, ALPK3, C2CD3, CRKL, CDC42BPB, TBX22, ZMPSTE24, FLNA, KIF7, ADNP, GLI3, TMEM216, MSL2, AFF3, SPOUT1, MID1, LMNA, KMT2D, IFT57,
WDR35, PRR12, CDK13, EVC2, FAM111A, DVL1, ATP6V1B2, MMP1, TMEM231, SLC37A4, DDX59, SCNM1, CPLANE1, OFD1, ZRSR2, PRKACA, NR4A2, GRHL3, PRKACB, CACHD1, SEPHS1, SPTBN1, H4C5, TBR1, TBC1D32,
PDE6D, SMARCA2, IFT140, POU4F1, IRF6, FBXO11, KIAA0586, RSPO2, SETBP1, EVC, TCTN3, TAF4, CHUK, COL7A1, HYAL2, CD96, EFTUD2, ROR2, FAM149B1, B3GLCT, MAPK1, KIAA0753, RIPK4, DYM, TBC1D24,
NEK1, NXN, WNT5A, BCR, CTNNB1

Gene list: HP_ABNORMAL_ORAL_FRENULUM_MORPHOLOGY
Abnormal oral frenulum morphology. An abnormality of the lingual frenulum, that is of the small fold of mucous membrane that attaches the tongue to the floor of the mouth, or the presence of accessory frenula in the oral cavity. [https://orcid.org/0000-0002-0736-9199, PMID:23633765]
Exact source: HP:0000190
